# Basal cell, Lung

Organism: Homo sapiens
Source: CellMarker 2.0
Tissue: Lung
Condition: normal

Marker genes (105):
- ACKR3 (atypical chemokine receptor 3): single-cell sequencing (PMID 30069046)
- ADH7 (alcohol dehydrogenase 7 (class IV), mu or sigma polypeptide): single-cell sequencing (PMID 30069046)
- ANXA8 (annexin A8): single-cell sequencing (PMID 30069046)
- ANXA8L1 (annexin A8 like 1): single-cell sequencing (PMID 30069046)
- AQP3 (aquaporin 3 (Gill blood group)): single-cell sequencing (PMID 30069046)
- ARL4D (ARF like GTPase 4D): single-cell sequencing (PMID 30069046)
- ATP1B3 (ATPase Na+/K+ transporting subunit beta 3): single-cell sequencing (PMID 30069046)
- BMP7 (bone morphogenetic protein 7): single-cell sequencing (PMID 30069046)
- CAPG (capping actin protein, gelsolin like): single-cell sequencing (PMID 30069046)
- CAV1 (caveolin 1): single-cell sequencing (PMID 30069046)
- CCND2 (cyclin D2): single-cell sequencing (PMID 30069046)
- CD109 (CD109 molecule): single-cell sequencing (PMID 30069046)
- CKAP4 (cytoskeleton associated protein 4): experiment (PMID 34458011)
- CLCA2 (chloride channel accessory 2): single-cell sequencing (PMID 30069046)
- CLCA4 (chloride channel accessory 4): single-cell sequencing (PMID 30069046)
- CLDN1 (claudin 1): single-cell sequencing (PMID 30069046)
- CLMB (calcimembrin): single-cell sequencing (PMID 30069046)
- COL17A1 (collagen type XVII alpha 1 chain): single-cell sequencing (PMID 30069046)
- CSTA (cystatin A): single-cell sequencing (PMID 30069046)
- DAPL1 (death associated protein like 1): single-cell sequencing (PMID 30069046)
- DSC3 (desmocollin 3): single-cell sequencing (PMID 30069046)
- DSG3 (desmoglein 3): single-cell sequencing (PMID 30069046)
- DUSP7 (dual specificity phosphatase 7): single-cell sequencing (PMID 30069046)
- FABP5 (fatty acid binding protein 5): single-cell sequencing (PMID 30069046)
- FABP5P3 (fatty acid binding protein 5 pseudogene 3): single-cell sequencing (PMID 30069046)
- FAT2 (FAT atypical cadherin 2): single-cell sequencing (PMID 30069046)
- FBLN1 (fibulin 1): single-cell sequencing (PMID 30069046)
- FGFBP1 (fibroblast growth factor binding protein 1): single-cell sequencing (PMID 30069046)
- FYB1 (FYN binding protein 1): reported as FYB; single-cell sequencing (PMID 30069046)
- GJB3 (gap junction protein beta 3): single-cell sequencing (PMID 30069046)
- GLTP (glycolipid transfer protein): single-cell sequencing (PMID 30069046)
- GM2A (ganglioside GM2 activator): single-cell sequencing (PMID 30069046)
- GPC1 (glypican 1): single-cell sequencing (PMID 30069046)
- GPNMB (glycoprotein nmb): single-cell sequencing (PMID 30069046)
- GPR15LG (G protein-coupled receptor 15 ligand): single-cell sequencing (PMID 30069046)
- GPX2 (glutathione peroxidase 2): single-cell sequencing (PMID 30069046)
- HSPB1 (heat shock protein family B (small) member 1): single-cell sequencing (PMID 30069046)
- IFI27L2 (interferon alpha inducible protein 27 like 2): single-cell sequencing (PMID 30069046)
- IGFBP6 (insulin like growth factor binding protein 6): single-cell sequencing (PMID 30069046)
- IL1RN (interleukin 1 receptor antagonist): single-cell sequencing (PMID 30069046)
- IL20RB (interleukin 20 receptor subunit beta): single-cell sequencing (PMID 30069046)
- ITGA6 (integrin subunit alpha 6): single-cell sequencing (PMID 30069046)
- JUP (junction plakoglobin): single-cell sequencing (PMID 30069046)
- KRT13 (keratin 13): single-cell sequencing (PMID 30069046)
- KRT14 (keratin 14): single-cell sequencing (PMID 30069046)
- KRT15 (keratin 15): single-cell sequencing (PMID 30069046)
- KRT16 (keratin 16): single-cell sequencing (PMID 30069046)
- KRT17 (keratin 17): single-cell sequencing (PMID 30069046)
- KRT4 (keratin 4): single-cell sequencing (PMID 30069046)
- KRT5 (keratin 5): experiment (PMID 31840053, 33657410, 34458011); single-cell sequencing (PMID 30069046)
- KRT6A (keratin 6A): single-cell sequencing (PMID 30069046)
- KRT6B (keratin 6B): single-cell sequencing (PMID 30069046)
- KRT6C (keratin 6C): single-cell sequencing (PMID 30069046)
- LAD1 (ladinin 1): single-cell sequencing (PMID 30069046)
- LGALS7 (galectin 7): single-cell sequencing (PMID 30069046)
- LGALS7B (galectin 7B): single-cell sequencing (PMID 30069046)
- LOXL4 (lysyl oxidase like 4): single-cell sequencing (PMID 30069046)
- LY6D (lymphocyte antigen 6 family member D): single-cell sequencing (PMID 30069046)
- LYPD3 (LY6/PLAUR domain containing 3): single-cell sequencing (PMID 30069046)
- MMP28 (matrix metallopeptidase 28): single-cell sequencing (PMID 30069046)
- MT1X (metallothionein 1X): single-cell sequencing (PMID 30069046)
- NECTIN1 (nectin cell adhesion molecule 1): reported as PVRL1; single-cell sequencing (PMID 30069046)
- NGFR (nerve growth factor receptor): experiment (PMID 34458011)
- NOTCH1 (notch receptor 1): single-cell sequencing (PMID 30069046)
- NRARP (NOTCH regulated ankyrin repeat protein): single-cell sequencing (PMID 30069046)
- NXN (nucleoredoxin): single-cell sequencing (PMID 30069046)
- Pan-ΔNp63: experiment (PMID 34458011)
- PGM2 (phosphoglucomutase 2): single-cell sequencing (PMID 30069046)
- PHLDA3 (pleckstrin homology like domain family A member 3): single-cell sequencing (PMID 30069046)
- PKP1 (plakophilin 1): single-cell sequencing (PMID 30069046)
- PKP3 (plakophilin 3): single-cell sequencing (PMID 30069046)
- PLAT (plasminogen activator, tissue type): single-cell sequencing (PMID 30069046)
- PLP2 (proteolipid protein 2): single-cell sequencing (PMID 30069046)
- POLR2J3 (RNA polymerase II subunit J3): single-cell sequencing (PMID 30069046)
- PPP1R13L (protein phosphatase 1 regulatory subunit 13 like): single-cell sequencing (PMID 30069046)
- PTTG1 (PTTG1 regulator of sister chromatid separation, securin): single-cell sequencing (PMID 30069046)
- RAB38 (RAB38, member RAS oncogene family): single-cell sequencing (PMID 30069046)
- RARG (retinoic acid receptor gamma): single-cell sequencing (PMID 30069046)
- S100A10 (S100 calcium binding protein A10): single-cell sequencing (PMID 30069046)
- S100A14 (S100 calcium binding protein A14): single-cell sequencing (PMID 30069046)
- S100A16 (S100 calcium binding protein A16): single-cell sequencing (PMID 30069046)
- S100A2 (S100 calcium binding protein A2): single-cell sequencing (PMID 30069046)
- S100A8 (S100 calcium binding protein A8): single-cell sequencing (PMID 30069046)
- SDC1 (syndecan 1): single-cell sequencing (PMID 30069046)
- SERPINB1 (serpin family B member 1): single-cell sequencing (PMID 30069046)
- SERPINB13 (serpin family B member 13): single-cell sequencing (PMID 30069046)
- SERPINB2 (serpin family B member 2): single-cell sequencing (PMID 30069046)
- SERPINB5 (serpin family B member 5): single-cell sequencing (PMID 30069046)
- SFN (stratifin): single-cell sequencing (PMID 30069046)
- SH3BGRL3 (SH3 domain binding glutamate rich protein like 3): single-cell sequencing (PMID 30069046)
- SOX15 (SRY-box transcription factor 15): single-cell sequencing (PMID 30069046)
- SPINK5 (serine peptidase inhibitor Kazal type 5): single-cell sequencing (PMID 30069046)
- SPRR1A (small proline rich protein 1A): single-cell sequencing (PMID 30069046)
- SPRR1B (small proline rich protein 1B): single-cell sequencing (PMID 30069046)
- THBD (thrombomodulin): single-cell sequencing (PMID 30069046)
- TIMP1 (TIMP metallopeptidase inhibitor 1): single-cell sequencing (PMID 30069046)
- TMEM43 (transmembrane protein 43): single-cell sequencing (PMID 30069046)
- TNS4 (tensin 4): single-cell sequencing (PMID 30069046)
- TP63 (tumor protein p63): single-cell sequencing (PMID 30069046)
- TRIM7 (tripartite motif containing 7): single-cell sequencing (PMID 30069046)
- TUBB6 (tubulin beta 6 class V): single-cell sequencing (PMID 30069046)
- UPK3BL1 (uroplakin 3B like 1): reported as UPK3BL; single-cell sequencing (PMID 30069046)
- WNT10A (Wnt family member 10A): single-cell sequencing (PMID 30069046)
- ZNF385A (zinc finger protein 385A): single-cell sequencing (PMID 30069046)
- ZYX (zyxin): single-cell sequencing (PMID 30069046)

Cell Ontology: CL:0000646
Papers: A single-cell atlas of the airway epithelium reveals the CFTR-rich pulmonary ionocyte. Nature 2018 (PMID 30069046) | Single-cell connectomic analysis of adult mammalian lungs. Science advances 2019 (PMID 31840053) | COVID-19 immune features revealed by a large-scale single-cell transcriptome atlas. Cell 2021 (PMID 33657410) | Lentiviral vectors transduce lung stem cells without disrupting plasticity. Molecular therapy. Nucleic acids 2021 (PMID 34458011)
